Organism: Homo sapiens
Source: MSigDB 2026.2.Hs, GO biological process

Members (47):
ABL1, ANKLE1, BLM, C1QBP, CGAS, CSNK2A1, FANCB, FBH1, FIGNL1, FIRRM, H1-0, H1-1, H1-10, H1-2, H1-3, H1-4, H1-5, H1-6, H1-7, H1-8, H1-9P, HELB, KAT5, KLHL15, KMT5A,
MAD2L2, MAGEF1, MSH2, MSH3, MSH6, PARP3, PARPBP, PLK1, POLQ, RADX, RIF1, RTEL1, SENP3, SHLD1, SHLD2, SHLD3, SMCHD1, TERF2, TERF2IP, TP53BP1, UBQLN4, ZSCAN4

Gene set: GOBP_NEGATIVE_REGULATION_OF_DNA_RECOMBINATION
negative regulation of DNA recombination
Exact source: GO:0045910
